Organism: Rattus norvegicus
Source: Gene Ontology annotations
Aspect: biological process
Evidence codes: IBA biological aspect of ancestor

Genes annotated directly (1):
- Trmu (tRNA mitochondrial 2-thiouridylase): involved in, IBA

GO term: mitochondrial tRNA wobble position uridine thiolation
The process in which a uridine residue at position 34 in the anticodon of a mitochondrial tRNA is post-transcriptionally thiolated at the C2 position. This process involves transfer of a sulfur from L-cysteine to position C2 by several steps.
Identifier: GO:1990799
Parent terms: is a tRNA wobble position uridine thiolation; is a mitochondrial tRNA wobble uridine modification; is a mitochondrial tRNA thio-modification
